Organism: Xenopus tropicalis
Source: Xenbase phenotype annotations

Genes whose perturbation gives this phenotype (2):
- rb1 (retinoblastoma 1): CRISPR PMID:27739525
- rbl1 (retinoblastoma-like 1): CRISPR PMID:27739525

Phenotype: abnormally localised blood vessel
An abnormally localised blood vessel.
Identifier: XPO:0126368
Synonyms: abnormal position of blood vessel
